Organism: Homo sapiens
Source: Harmonizome dataset TISSUES Text-mining Tissue Protein Expression Evidence Scores
Set type: tissue
Association: protein-tissue associations from automated text-mining of biomedical literature
Measurement: association by text-mining

Genes (1647):
ACE, NOS3, NPPA, ALB, VEGFA, INS, ICAM1, EDN1, CRP, KNG1, TNNT2, VWF, PLAT, VCAM1, REN, SOD2, HBA2, HBA1, TNNI3, SELE, TNF, AKT1, DNAH8, FGF2, FN1,
APOE, F3, SELP, CD34, MMP2, MMP9, PLN, CAT, F8, KDR, PLG, TGFB1, FLT1, MB, EDNRA, IL6, CASP3, CDH5, GJA1, DECR1, APOB, IL1B, NPR1, THBD, GUCY2C,
CCL2, SERPINC1, NPPB, SERPINE1, F2, TAC1, CALCA, ANGPT1, MYH6, PIK3C2A, HIF1A, GPX1, ITGA2B, GOT2, GPX4, GPX5, ADM, IGF1, HMOX1, MPO, GATA4, PGF, LPL, PTGS2, PDGFB,
TIMP1, JUN, ANGPT2, AAAS, NOTCH1, PPARG, RYR2, NPY, PCNA, BAX, LDLR, APOA1, CALM1, CALM2, CALM3, LPA, VEGFC, DNTT, ESAM, FGF1, CAV1, COG2, MGAM, COL18A1, GOT1,
SMUG1, ALPL, ALPP, ALPG, AGTR1, THBS1, CXCL8, CD68, GCG, ADCY2, SELL, SRC, PTGIR, ADRB1, SCN5A, OLR1, GLB1, CS, RYR1, ATP2A2, CCN2, TP53, CD4, F5, CD44,
NOX4, SCARB1, CXCL12, LEP, CD36, PPARA, AGT, PLA2G1B, PDE5A, AVP, ITGAM, FTH1, MTOR, HSPA4, FTL, TIMP2, SEBOX, MTHFR, MYLK, LYVE1, MMP1, STAT3, NOS2, GJA5, RAC1,
PLAU, PROM1, RAC3, DMD, TPM1, ANXA5, TFPI, ATR, ESR1, MAPK3, F2R, ITGA4, SLC8A1, CASQ2, NPPC, PTH, TSPO, SCARB2, ETV3, SPP1, CLDN5, MBTPS1, CYBA, TTN, KCNQ1,
TLR4, MLX, OCLN, FOS, NT5E, F7, PROS1, TF, NPS, ELN, PCLAF, LDB3, UTS2, ACHE, PF4, MCAM, EDN3, KCNA5, CSN3, ADRB2, ACE2, NR3C2, CMA1, CASQ1, IL1A,
TBX5, SST, VIP, TH, NRP1, MYL2, PYGL, CD79A, TJP1, PYGB, HMGCR, MYOCD, TAGLN, PYGM, FBN1, ANG, VCL, ENG, GAPDH, MME, NOX1, TIE1, FLT4, TYMP, NKX2-5,
PON1, SLC2A1, SMAD2, HCN4, NOTCH4, MYBPC3, BCHE, PPP1R12A, MEF2C, MAPK14, IL10, POMC, EGFR, CD40LG, TNC, PDGFRB, LOX, AKR1B1, DLL4, AGER, TBXA2R, SRF, NFKBIA, TBX1, JAK2,
ELANE, CAV3, PDPN, MAPK8, MGP, MMP14, CETP, PPBP, MMP3, ACTG1, KCNJ11, SOD3, ACTB, GJC1, CABIN1, EDA, GSR, SIRT1, CST3, BMPR2, AFP, AOC3, TTR, SERPINF2, CBS,
NOTCH3, MYH11, VASP, ADO, LDHA, GFAP, NGF, GJA4, CSN1S1, PTGS1, PFKM, ADAMTS13, ITGAL, SELPLG, EGR1, ABCA1, FABP3, CYP2J2, PROCR, CCND1, EFNB2, C5AR1, HSPD1, RNASEH2A, PARP1,
KCNJ2, PTGIS, GSTA1, ECE1, GSTA4, ADA, HSP90AA1, TBXAS1, MDH2, KCNE1, GSTA2, GSTA3, MDH1, HK1, PROX1, ADORA1, ACVRL1, HMGB1, CTF1, CADM1, EDNRB, APLNR, IDH2, SLC25A16, ADRA1D,
PXN, TNFRSF11B, CALD1, TXN, LYZ, SCAI, CDH2, ITGA2, VEGFB, KCNJ8, TRPC1, FGFR1, BMP4, INSR, BMP2, AMH, NOS1, CASP8, EPHX2, F9, HAND2, KCNMA1, PTGDS, BCL2L1, ADRA1B,
ITGB3, CTSD, NES, ADRA1A, CASP9, JAG1, ABCB1, PTPN11, AQP1, CD59, ABCC8, AOC2, DPP4, SMAD3, CKM, DCN, RPS6KB1, AQP4, CALCRL, TIMP3, NFAT5, MMD, DBH, ACP3, TNFRSF1A,
ENO2, NPR3, SDC2, EFS, IL2, PGRMC1, MYEF2, PSMC6, RETN, CRYAB, COX5A, KCNH2, TNFRSF1B, ERBB2, DLL1, CD40, VCAN, GHRL, APOH, APOC3, SGCD, GGT1, CXCL10, EPHB4, F12,
BCL2, CCR2, ABCC6, TAP1, HEY2, THY1, HPSE, LMNA, PAPPA, HBEGF, PDGFA, G6PD, WT1, MYH7, PPIG, PKP2, FASLG, CAST, MET, HCN2, KLF2, TRPC6, ICAM2, HRAS, CSF2,
IRS1, BGN, TIMP4, FGD1, CDC42, ITGB2, AHSG, COLQ, PLA2G7, PTEN, GRK2, S1PR1, CYP11B2, MAEA, JUP, EIF2AK3, HP, CA2, CREB1, HPR, TLR2, ESR2, CD55, MIF, COL1A2,
PRTN3, MADCAM1, ACO2, MMP7, MMP13, NDUFA1, HLA-DOB, GLA, CXCR2, P2RY2, UCN, TBX20, CKB, PDE4A, F10, CTSS, GSK3B, GUSB, DNM2, APOA2, SMPD1, DSP, HLA-C, ARHGEF12, EPO,
ETS1, HGF, TRPV1, TGFBR1, PRRC2A, TFRC, IGF1R, ATIC, ERAS, KMT2A, CX3CR1, HLA-B, EPOR, CA5B, ACTC1, PTPA, CDKN1A, ISL1, CTSB, RAMP2, UBR5, MYL3, KCNA4, CXCL1, ROCK1,
HDAC9, KLK1, GCH1, LGALS3, OGDH, CDK2, TGFBR2, PDGFC, UBAP1, CCL5, PKM, CACNA1S, CA8, TRPC3, CCR5, TRIM37, KCNJ13, IGFBP3, FBXL20, NFE2L2, SMTN, TGFB2, HAND1, STAT1, ZHX2,
CSRP3, BDKRB1, RICTOR, ACKR5, ROCK2, MAPT, BDNF, CCL3, LAMB2, GATA6, CHGA, LCAT, TACR1, TGFB3, RPIA, FOXO1, LCN2, CKMT2, BECN1, NF1, XDH, THBS2, FGF23, CX3CL1, NAMPT,
ANXA2, IL1RN, CTH, GAA, UCP2, MMP12, MEF2A, F2RL1, MNX1, LDHB, GPANK1, NR3C1, DUOX1, HSPA1A, GNAQ, RGS5, MYBPC2, IL18, RBFOX3, MYL12A, DUOX2, RDH11, CDKN2A, COMT, KCNJ5,
CDH1, LIPG, PKLR, SPARC, CALR, TRPM4, PNMA2, HEY1, MAP2, NID1, CPB1, COL3A1, FXN, ILK, DAG1, RAMP1, EDN2, TRDN, S100B, BDKRB2, ROCK1P1, RYR3, PTPN3, RAC2, ATP11A,
ODC1, HRH2, PRB3, KCNE2, CNR1, BSG, S100A9, BGLAP, CCM2, TRPC4, PTHLH, MYOD1, GAL, CXCR3, LEPR, CHAT, ANGPTL4, AHR, MYLK3, PPARD, PPP1R14A, UCP3, CDK4, GNA11, PER1,
PDYN, PER2, P2RX1, CP, SERPIND1, TRPV4, CRH, PDE3A, NFATC3, SYP, CXCL9, MPIG6B, CCN1, CCL13, PTCH1, ALDH2, PRKG1, CARD17P, GNA15, PDGFRA, TERF2, PDZK1IP1, SMAD7, ANKRD1, CYGB,
ESM1, FXYD1, FGFR2, CKMT1B, OGT, BIRC5, KL, CCNA2, PPIF, APP, IL4, CXCR4, B2M, ATP12A, CTSC, CKMT1A, LBR, ST8SIA2, ATP4A, SERPINB1, AR, GDF15, SPHK1, CD163, SAA1,
GJB6, KLKB1, NRG1, ITGAV, KRIT1, PRKD1, CASR, SCX, FUT2, JPH2, TYRO3, ROBO4, ALOX5, DES, ANPEP, NPHS1, VEGFD, PITX2, PITX1, PTPN12, PTPRD, MCAT, AMD1, S100A1, CR1,
ABCG2, BNIP3, TSC2, CAMK2G, DDAH1, AIFM1, EPHA2, MYD88, MAOA, SERPINA4, FKBP1A, LDHAL6A, TBX2, PLA2G4A, NCAM1, CPB2, CXCL16, NTS, HDAC5, TBX18, IFNA1, SHH, NRP2, ELP1, ENPEP,
ANXA7, CCL21, PTGES, UTS2R, LGALS1, ADCYAP1, RCAN1, ABCG1, REL, RUNX2, LTF, LATS2, ADAM17, LDHC, FABP4, GAS6, ITGB1, GSN, SDC4, HRH1, CYP2C9, AIF1, DDAH2, IGLV2-8, CD46,
F11R, TFAM, MBP, ANK1, S1PR2, HSF1, C3, APOA5, IGFBP1, SMAD4, CTTN, GNRH1, KCNJ3, RAMP3, ID1, LIPC, CYP20A1, SOX18, MESP1, HCN1, VASH1, S1PR3, IRF6, HTR3A, TNNI1,
RTN4R, MMP8, PTGER4, DDIT3, SHBG, FBL, FOXC2, KLF4, YME1L1, KCNA2, HMOX2, GATA2, PGR, GP6, MAP3K5, LAP3, CYP1A1, SEMA3A, ADAMTS1, PRF1, ATP6AP2, SDC1, S100A4, PTAFR, RARA,
GRP, ITPR1, FBLL1, FUT4, RELA, TMSB4X, GRB2, MYOM2, KLF10, EHMT1, CDKN1B, ITPR3, RGS2, MSN, COL4A3, SLN, AMY2A, IGLV2-14, EIF4EBP1, TAT, UTRN, PRKAG2, ADCY6, PIK3CG, PIDD1,
KCNJ4, EGFL7, HBB, CA4, FOXP3, CTSG, DNM1, TARBP2, IL2RA, KCNC1, P4HB, ANK2, CD63, GPIHBP1, SLC9A1, MCM8, ADK, VKORC1, VDR, PIGF, SOCS3, HK2, PTP4A1, ITGA5, ACTA2,
CA9, CA1, COL1A1, TNFSF10, PTN, CXCR1, MAP2K1, HAS1, CDH13, ZFPM2, MYL12B, MON1A, ATP5PO, PPY, CACNA1G, IGF2, LRP5, FLNA, SRI, MFN2, PRDX5, ADRB3, QDPR, JAM3, GAST,
ABO, EFNA1, ERG, PRL, BMP7, GPER1, STAB2, ENPP1, RBPJ, CCK, BMP10, MECOM, ANTXR1, SERPING1, ADORA2A, HBD, MEOX2, CAV2, PPARGC1A, MLYCD, MIR21, NOG, ANXA1, ATP5IF1, PNMT,
GLUL, MLC1, LDHAL6B, NDP, FBLN5, FBN2, GDNF, GLS2, TERT, EZR, NDUFB9, MDK, H3-3B, H3-3A, CLCN3, NCOA1, STIM1, CTNND1, FTCD, GATA5, PLA2G2A, SMPD2, ADIPOR1, H3-7, IL17A,
PTH1R, ADM2, MYOG, ERBB4, PAK1, RPS6, STK11, EGLN3, NPTXR, PDE4D, RAPGEF3, BLVRA, HAS2, SDHD, LARS1, VLDLR, MAP4, SP1, PNPLA2, CFH, CLEC2B, TBX3, CYP2B6, TES, CD47,
CXCL2, ENTPD1, GLP1R, ITGB4, FBXO32, TXNL4B, PLCG1, CLEC4M, CLEC3A, MKI67, CNOT2, KCNN4, HFE, MMP10, TPTE, TXNIP, RASA1, PDCD10, DSG2, PPIA, PPT1, ATP2A1, DSE, TRPM7, CFD,
ATP1A1, APCS, CD248, IRX2-DT, CXCL5, KCNJ12, PDE9A, FURIN, CRAT, HLA-A, CD86, GDF2, SUCLG2, LCK, CAMK2B, NR1I2, GSTM2, CORIN, PYY, RRBP1, MAPK7, LAMP2, PER3, MAOB, GGT2P,
SERPINH1, AXL, PCDH8, TJP2, CRHR2, FBLN1, PROC, TNFRSF12A, CLEC10A, LTA, KRAS, CLDN1, NGFR, EMD, ICAM3, CLDN7, ATF6, CCR1, SLC6A7, STAB1, IRX4, GHSR, PCSK9, AMPD1, CPN1,
HSPA8, RBMS1, BCL2L11, MSTN, EPAS1, UBA52, MMUT, MSX2, IL33, HMGA2, SLC6A2, HADHA, CHRM2, GAP43, HAMP, PLTP, PKD1, CYSLTR2, DAND5, KCNE3, NOX5, XIAP, CNN1, RET, PLA2G10,
CTNNB1, TLR3, CD58, ARRB1, SRY, PIGA, TACR2, LGALS7, MYSM1, PPP3CB, S100A8, IL32, CACNA1C, PTK2B, NDUFA5, CYP2C19, SGCA, TNXB, FZD4, GLRX, MAP2K3, MRC1, ITLN1, GNB3, SCN4A,
TGM4, AZU1, CACNA1H, IAPP, KCNIP2, TRPC7, WAPL, TGM2, HADH, MYL1, NR1H4, PTPN1, FBLN2, IKBKB, AMOT, MAPK9, SCN2A, TNS1, RNASE1, GP1BA, FHL2, TRPC5, SCARF1, USF1, HTR1A,
AQP5, GREM2, MAPK1, UCP1, ACOT7, DMRTA1, CHD7, ALOX5AP, PHF12, RIPK4, SCO2, NRAS, BEND3, HSD11B2, SDHB, OR10T2, EEF2, PTPRC, TNXA, SHF, AKAP1, CNMD, CHRNA4, RGS4, SERPINA5,
DCX, IGHV3-30, OR4F29, IFNB1, RB1, ARF3, CCR7, WDFY2, ORAI1, NANP, THBS4, SIRT3, NCBP1, GCLC, TBK1, NANOG, GZMM, MAPK11, METAP2, CYP1B1, BMPR1A, ATP5PF, SELENBP1, B3GAT1, HLA-G,
PLXND1, CYBB, PNP, KAT5, PON2, CAPN2, ACTA1, OPA1, RUNX1, SACS, GIPC1, UCN2, SLC27A1, OR10K2, HTRA2, MYH9, ACKR1, NLRP12, MARK3, ATF3, SAR1A, CD209, CYP2E1, FYN, KLF5,
EEF1A1, MMP25, SLC16A3, SIRPA, STX2, CD151, HLA-E, SOX9, MAPKAPK2, NR2F2, NQO1, INA, OXTR, LIPE, SERPINB6, NFATC1, CCL4, FST, CXCL11, EFEMP2, BBS2, ITPKC, SCN8A, PKN1, STK10,
VHL, ASPH, TRH, IGF2R, AIRE, TSKU, PDE1A, OXCT1, FGF4, IGFBP7, PFKFB3, FOXP2, SCN1B, ITGB8, ADIPOR2, EMILIN1, BCO1, GRN, CLEC1B, PTK2, CTRL, AGTR2, NOTCH2, CTSL, PDHX,
COQ9, CSN2, CTLA4, CXADR, TAFAZZIN, HIF3A, KLK3, JAK1, IDH1, TSC1, SLC4A4, BMP2K, CTNNBIP1, PROK1, IGFBP2, CYP3A4, ITGA6, IRF1, NOTCH2NLA, TMEM43, HBE1, NME2, RTN4, FBXO17, TG,
SERPINE2, MYF5, CD80, POPDC1, DMPK, DICER1, CSK, EIF4E, FOXF1, SLC6A4, SIX4, SDHC, RAP2B, CD9, LALBA, GH1, NEB, EVL, THPO, FGF7, P2RY6, NTN1, LRSAM1, SLC6A1, MTR,
IDO1, SLC25A4, PNOC, AKT2, NPHS2, RAB1B, CTSA, CCR3, ATF4, ADORA3, KRT7, PDSS1, ATP2C1, UNC5B, PTPRE, HDAC4, PI3, OSM, IGFBP5, NDUFS7, IRS2, HSPB2, HRG, COL4A1, RGS3,
FLT3, FOLH1, CDIPT, CD38, RDX, ADGRL4, EXT1, SYK, C1QBP, CHRFAM7A, LARGE1, ABCC9, ATP2B1, PKD1P6, MICA, FCGRT, MPST, ACSS2, PDGFD, STX1A, MDM2, SLC16A4, RARRES2, ATG5, SCN3A,
SLC16A7, CCL7, RFXANK, SPTA1, SLC18A3, LIG3, ALK, NAA10, CSF3, CREG1, BMX, SMYD1, LGALS13, NFKBIB, GET4, GZMB, ENO1, MYOZ2, MPV17, ELAVL1, FLNB, SIRT2, ARHGAP35, VEZF1, IVL,
CFTR, ABCC1, CDKN1C, LUM, OPRM1, PDE3B, WNT3A, PAX3, GSTM1, AGTRAP, LAX1, HABP2, GPX3, SCD, GBE1, MFGE8, ACTN2, HLA-DMA, RARS1, IGLL5, ARHGEF1, GLS, APAF1, LRPAP1, EVC,
KCNMB1, SREBF1, SLC50A1, KCNAB1, GFER, ITGB6, FEN1, TFPI2, GRK5, FGF10, CA3, CRYZ, RHOB, OPTN, C4A, PANX1, KLF6, ECI1, RBP1, CPA6, ACADS, CD19, DKK1, CEACAM1, CFP,
TCF21, APOC2, SELENOS, NDUFS4, ENO3, PLEK, ATG7, ADAM12, TEAD4, KCNN3, IDUA, CSRP2, CSH2, P2RX4, PRNP, XBP1, POU2F3, CRHR1, KCND3, ASS1, CSH1, MYH10, SERPINA12, ITGB7, TAL1,
IARS1, IL1R1, ID3, COL4A2, HDC, HLA-DRB1, MMRN1, TP53INP1, BIRC2, MIB1, ANGPTL3, NEBL, AQP3, FOXO4, BBOX1, PGC, C1QTNF5, S100A12, HECA, LAMA2, SPRY1, SAG, CAND2, CSAD, CIB1,
SOX2, CFB, ERN1, TLR9, PATE1, RALA, GPI, SORD, TRAF6, TNFSF13B, GRHL1, PLA2G6, EGLN2, DSC2, HTR1F, TXNL1, NFATC4, KRT19, SULT2A1, HGS, PXDN, GLE1, NCR3, FUT7, EMCN,
WIPF2, SARS1, HRC, M6PR, STC1, PPP3CA, KITLG, ADAM10, NAP1L2, HPGDS, PKD2, AK1, GIT1, PLIN1, KCNQ5, ACAN, KAT2B, P2RX7, TPH1, EEF1A1P6, GOLPH3, ACSL1, KLK15, CALB2, NGB,
OBSCN, MIR17, TRIP12, SOX17, EFNB1, FASN, CALCB, ARG1, SGCG, FES, RACK1, DHX9, TNNT1, HTR1B, HSH2D, DLK1, ABCC4, ABCC3, OR10A4, KRT18, RRM1, LRP2, VIPR1, TEF, ITGB1BP2,
GIP, HPX, ANGPTL1, ROBO1, DNM1L, SLC35B2, AMPD3, PVALB, CCL19, ERBB3, KCNJ10, FGF8, GHR, GHRH, NLE1, PRSS21, OR10K1, UST, ETV2, CYCS, DIABLO, KCNAB2, CLU, ADD1, DUSP1,
LAMP1, PRCP, WNT2, NUCLEOLIN, SLC16A1, ATM, LAMA4, PRAC1, FOXO3, NALF2, HDAC1, IFNG, NRF1, LTBP1, IFT122, SERPINA1, COL14A1, SLC29A1, HSD11B1, PPP1R1A, CD69, PDLIM1, YY1, ARNT, CILK1,
HSP90B1, KCND2, IL6R, APEH, PLGLB1, PRDX3, HVCN1, SLC25A20, ADORA2B, PAM, SAA2, SHC2, LMBRD1, LATS1, ZNF699, TACR3, PTS, TYK2, SLC2A10, SREBF2, MARCKS, BHLHE22, RFC2, PGK1, CYP7A1,
IGLV3-9, MX1, ARHGDIA, GLI1, RHOA, MLANA, C1S, BAD, KCNA1, CEL, HNF4A, FOSB, SGCB, SLC7A5, DDR2, MAP1LC3B, SIRT6, SLC8A2, RNH1, DNASE1, ZYX, ANO1, ARL6IP5, CLEC4G, FHL1,
HDAC2, AFG2A, OR10R2, PURB, ARRB2, ZNF135, LEFTY2, POR, DCPS, TXN2, FSCN1, LCLAT1, MEGF6, SORT1, ITGA1, IGFBP4, ATF2, PRKN, VDAC1, HAT1, ENPP2, ECE2

Set: cardiovascular system
The system of heart and blood vessels. (BRENDA Tissue and Enzyme Source Ontology, BTO_0000088)
